Organism: Xenopus laevis
Source: Alliance of Genome Resources disease annotations
Evidence codes: IEA electronic annotation

Associated genes (2):
- gipc3.L (GIPC PDZ domain containing family member 3 L homeolog): implicated via orthology, IEA based on GIPC3 (Hsa)
- gipc3.S (GIPC PDZ domain containing family member 3 S homeolog): implicated via orthology, IEA based on GIPC3 (Hsa)

Disease: autosomal recessive nonsyndromic deafness 15
An autosomal recessive nonsyndromic deafness that has material basis in mutation in the GIPC3 gene on chromosome 19p13.
Identifier: DOID:0110470
Synonyms: autosomal recessive deafness 15; autosomal recessive deafness 72; autosomal recessive deafness 95; AUTOSOMAL RECESSIVE NONSYNDROMIC HEARING LOSS 15; DFMB15; DFNB15
Parent terms: is a autosomal recessive nonsyndromic deafness
